Organism: Homo sapiens
Source: ChEA3 tissue library, upper GI
Content: genes co-expressed with the factor in samples of this tissue

Co-expressed genes (300):
AC003989.3 RP11-101E5.7 RP11-804H8.5 PHB1P10 HNF4GP1 AC090804.1 GPR21 GPR179 RP11-723O4.6 GARIN6 RPL36P18 AC091654.7 HSPE1P9 LFNG COX6CP17 SCN2A STX7 SLC23A1 MAP6 RAD21L1 SCGN SYT4 DPYSL3 ATCAY IQSEC3
TMEM179 SYBU CUX2 AC006461.2 PLPP4 GAL RP11-152F13.10 LRRTM2 FKBP1C ASPHD1 PIWIL3 OVCH1 AC104634.3 SCG2 OTOGL CNR1 GRK3 DIRAS3 ELAVL3 MAP1B PTPN20 CPNE8 BEX1 TRIM67 MAP2
ARPP21 OR6M1 GAP43 PGM2L1 VIP NPY CORO2B RPL23AP96 SNAP91 FBXO46 NCAM1 ETFRF1 HAND2 SYT11 CELF4 F7 ATP1A3 KIF26A BEX2 APBA1 FAM9A ZNF79 SLIT1 TMIE CLASP2
IL27 NCOA7 CHGB JPH4 BTBD8 NCAM2 KIF3A PHACTR3 NNAT SCN1B BEND7 RPS15P5 ACHE NPB UNC79 PLPPR2 CADM2 RGPD3 NDRG4 RTN1 PCDH17 CRMP1 PLEKHM3 ATL1 GNG2
HS6ST3 GPR27 PTPRR OPRM1 CRABP1 MLLT11 SYNGR3 TMEM108 DCX STMN2 SRGAP3 ETV1 GRIA2 ANK2 TMEM121B NOS1 CACNA1E GNAO1 STMN1 UCHL1 FXYD7 NKAIN1 TTC3P1 RPH3A ERC2
L1CAM ASB12 GAREM1 MTCL3 NSG1 C14orf132 TCEAL2 SLC8A2 ATP2B2 PGPEP1 KIF5A LINGO2 NEFL RP11-361M4.1 ARHGDIG RPL7AP14 NRXN1 NEUROD4 TPTE SCN9A KCNA4 DLGAP2 MAPK8IP1 HOXD4 SCN3B
ENO2 RCVRN LIX1 PRR36 BEX5 HRK FAM13C PPARGC1A CELF3 MFSD8 RPS16P8 TMEFF2 FIMP1 UNC80 MEX3A CALM2 CALM1 PRODH AKAP6 MARCKSL1 AP000350.6 CARTPT TAGLN3 CELF6 SYT7
LL0XNC01-116E7.1 LUZP2 XXBAC-B444P24.10 LTK SLC5A7 PALM2AKAP2 RPS23P2 MGAT4C FNDC9 KLF2P2 SLC25A4 JPT1 DYNC1I2 ELAVL4 DDX25 HRH3 GABRA3 SLC7A4 ERVFRD-1 SPAG11B ST8SIA2 ST6GAL2 TBX3 PRPH TUBB2B
ZNF696 OTUD7A SCG3 PEBP1 KLHDC2 PLBD2 NDUFC2-KCTD14 ECEL1P2 NETO1 SLC8A1 SCN3A PPP1R1A OBSCN-AS1 CHRNA3 ETFB MAB21L1 TRAM1L1 OR14C36 DUTP3 PHOX2B RHOT1P3 SIRPD CNTNAP2 NOL4L MTMR6
RAB8B ASL PPP2R2B PRDX2P1 PHOX2A PCLO RET UNC93B6 RAC1P1 NR4A3 FLACC1 KIF3C INA GDI2P2 RTN3P1 MROH7 APLP1 STMN4 ZCCHC2 KIF21A CTTNBP2 AC006994.3 RPL17P22 KIF1A CFAP65
ATP5F1E KCNQ5 TMCO5B CACNA1B PCDHA3 GUCY2F KCNIP1 ESS2 SOX4 GPR22 CTD-3105H18.4 FSTL5 AC092798.2 USP47 VAMP2 BTBD19 CCDC74B GCNT1P3 PNCK CAMTA1 TMEM35A PAFAH1B3 FBP1 GNG3 ICA1L
SYT1 CABYR MRPS33 ORC4 DNALI1 TMEM255B YWHAQ BLACE RBM24 EPHB1 MSH4 CYB5R3 GLRB RP11-552F3.12 RP11-266L9.4 CAMKV HSPA8P18 COL26A1 PCDHA11 SHTN1 MYCN SULT1C4 RP1-97D16.1 CASC3 TMEM59L

Transcription factor: DPF3 (double PHD fingers 3)
